# regulation of G protein-coupled receptor signaling pathway (GO:0008277)

Organism: Danio rerio
Source: FishEnrichr library GO Biological Process GeneRIF Predicted zscore
Set type: genes predicted for the term from their co-expression with genes already linked to it

Genes (62):
abrab, adgrg1, aicda, asic1a, atp6v1h, avpr1ab, celf2, cnr1, cxcl11.8, cxcr2, cyp19a1a, cyp21a2, dnaaf11, draxina, elovl5, fgf1a, fgf23, galr2b, gbp4, gcgrb, gdnfa, hcrt, hs2st1a, hsp70.3, hsp90aa1.2,
ifng1r, lhx9, LOC100149700, ly86, mboat4, msi2b, mtf1, mthfd1a, mul2, ndr2, npas4a, npas4l, nphs1, nr4a3, nr5a1a, pax3b, pcdh15a, pomk, pth1b, pth4, reep6, scube1, sim1a, slc4a1b, slit2,
smad7, sox17, spon1b, spred2b, sulf2b, tefa, tgfb1a, tgfbi, tmem41b, twsg1a, zic1, zic3
